Gene set: ceratobranchial
Species: Homo sapiens
Database: Harmonizome dataset TISSUES Text-mining Tissue Protein Expression Evidence Scores
Description: A long, deep, endochondral bone in the middle portion of the gill arches between the epibranchials and the hypobranchials. There are usually 5 pairs of ceratobranchials, absent in some Anguillidae, Polypterus and Calamoichthys. The fifth pair of ceratobranchialas are modified in Cypriniformes and Siluriformes into a strong, tooth-bearing bone called the inferior pharyngobranchial bone. (BRENDA Tissue and Enzyme Source Ontology, BTO_0002155)
Set type: tissue
Association: protein-tissue associations from automated text-mining of biomedical literature
Measurement: association by text-mining

Genes (15):
NFYB MT1E ALDH1A2 FGF3 CES1 PITX2 COL2A1 GDF5 IGF1 FGF8 FGF1 SPARC TGFBR2 IGFBP1 TGFB1
